Organism: Escherichia coli K-12
Source: Gene Ontology annotations
Aspect: molecular function
Evidence codes: EXP inferred from experiment; IEA electronic annotation

Genes annotated directly (1):
- rluA: enables, EXP PMID:7493321; IEA

GO term: 23S rRNA pseudouridine(746) synthase activity
Catalysis of the reaction: uridine(746) in 23S rRNA = pseudouridine(746) in 23S rRNA.
Identifier: GO:0160142
Parent terms: is a rRNA pseudouridine synthase activity
